# Robinetin

Organism: Homo sapiens
Source: DSigDB
Evidence: ChEMBL activity

Targets (1):
- RECQL (RecQ like helicase): Potency 4466.8 nM
